SNRK (SNF related kinase)
Homo sapiens, KEA3, PhosD.All library

Content: substrates predicted by PhosD

Predicted substrates (52):
AKT1 ALX4 ATR BIRC2 BIRC3 CDK6 CDK7 CHD3 CHD4 CHD7 CSNK1G2 DAPK1 DNMT1 DNMT3B FHL1 HHEX HOXA3 HOXC4 ING4 ING5 KDM1A LIMA1 LIMS1 LMO4 LRRK2
MEOX1 MLKL MNAT1 MTA1 MTA2 PAX3 PAX6 POU3F2 POU3F3 POU5F1 PRKAA1 PRKACA PRKDC PRRX1 PRRX2 RIPK1 RIPK3 RNF2 SIX3 SOX10 SOX2 STK11 STK16 TICAM1 TRAF2
XIAP ZEB2
